Pathway: pindolol pharmacodynamics pathway
Species: Rattus norvegicus
Database: Rat Genome Database Pathway Ontology annotations
Description: The pathway of pindolol-target interaction and of the biochemical or physiological responses to drug. The drug is non-selective blocker of adrenergic receptor beta. Genetic variations can cause differences in the response of the organism to the drug.
Identifier: PW:0002264
Parent terms: is a pindolol drug pathway
Evidence codes: ISO sequence orthology

Genes annotated directly: ISO from SMPDB (59):
Ryr2, Prkar1a, Tnni1, Tnnt1, Prkaca, Kcnip2, Abcc8, Cacna1c, Kcnj11, Cacnb1, Atp1b2, Kcnj4, Kcne2, Hcn4, Fxyd2, Atp1b4, Kcna5, Atp1b3, Kcnj5, Abcc9, Tpm1, Calm1, Tpm2, Slc8a1, Mylk,
Sntb1, Kcnj3, Atp1a1, Cacna2d2, Scn5a, Dlg1, Tnnc2, Cacna1h, Tnni2, Tnnt3, Pln, Itpr1, Kcnk1, Atp1a2, Sntb2, Tnnc1, Plcb1, Snta1, Atp2a2, Atp1a3, Agtr1a, Kcnj2, Kcnq1, Atp1b1, Chrm2,
Kcnd3, Tnnt2, Cacna1g, Atp1a4, Kcnj8, Kcnh2, Kcne1, Tnni3, Adrb1
